# phosphotransferase activity, carboxyl group as acceptor

Organism: Aspergillus nidulans FGSC A4
Source: Gene Ontology annotations
Aspect: molecular function
Evidence codes: IEA electronic annotation

Catalysis of the transfer of a phosphorus-containing group from one compound (donor) to a carboxyl group (acceptor).

Genes annotated directly (1):
- AN4914: enables, IEA

Further genes annotated to more specific terms (4):
ANIA_05817, ANIA_08859, argEF, pgkA

Identifier: GO:0016774
Parent terms: is a transferase activity, transferring phosphorus-containing groups
Child terms with annotated genes: acetylglutamate kinase activity (1); aspartate kinase activity (1); glutamate 5-kinase activity (1); phosphoglycerate kinase activity (1); acetate kinase activity (1)
